GO term: plasma membrane bounded cell projection organization
Species: Homo sapiens
Database: Gene Ontology annotations
Description: A process that is carried out at the cellular level which results in the assembly, arrangement of constituent parts, or disassembly of a plasma membrane bounded prolongation or process extending from a cell, e.g. a cilium or axon.
Identifier: GO:0120036
Parent terms: is a cell projection organization
Child terms with annotated genes: neuron projection development (549); pseudopodium organization (3); ruffle organization (18); microvillus organization (6); cilium organization (378); lamellipodium organization (32); neuron projection organization (44); plasma membrane bounded cell projection assembly (412)
Aspect: biological process
Further genes annotated only to more specific terms: 997
Evidence codes: IEA electronic annotation; ISS sequence or structural similarity

Genes annotated directly (3):
- ATXN10 (ataxin 10): involved in, IEA
- MICALL1 (MICAL like 1): involved in, IEA
- ATP1B2 (ATPase Na+/K+ transporting subunit beta 2): acts upstream of or within, ISS (occurs in brainstem; occurs in glial blood brain barrier)
